Organism: Homo sapiens
Source: Human Phenotype Ontology gene annotations

Genes with this phenotype in their diseases (1):
- WAS (WASP actin nucleation promoting factor): Wiskott-Aldrich syndrome (OMIM:301000)

Further genes annotated to more specific terms (9):
CASP10, CIITA, EPG5, FAS, FASLG, FOXN1, JAK3, NSMCE3, RAB27A

Phenotype: Abnormal delayed hypersensitivity skin test
Delay in cutaneous immune reaction to specific antigens mediated not by antibodies but by cells. The delayed hypersensitivity test is an immune function test measuring the presence of activated T cells that recognize a specific antigen and is performed by injecting a small amount of the antigen into the skin. The area of the injection is examined 48-72 hours thereafter.
Identifier: HP:0002963
Parent terms: is a Abnormal T cell physiology
Child terms with annotated genes: Cutaneous anergy (3); Reduced delayed hypersensitivity (6)
